GO term: late endosome to vacuole transport via multivesicular body sorting pathway
Species: Saccharomyces cerevisiae S288C
Database: Gene Ontology annotations
Description: The directed movement of substances from endosomes to vacuoles by a pathway in which molecules are sorted into multivesicular bodies, which then fuse with the vacuole.
Identifier: GO:0032511
Synonyms: endosome to vacuole transport via MVB sorting pathway
Parent terms: is a endosome transport via multivesicular body sorting pathway; is a late endosome to vacuole transport
Child terms with annotated genes: protein transport to vacuole involved in ubiquitin-dependent protein catabolic process via the multivesicular body sorting pathway (27)
Aspect: biological process
Evidence codes: IBA biological aspect of ancestor; IEA electronic annotation; IGI genetic interaction; IMP mutant phenotype; IPI physical interaction; NAS non-traceable author statement

Genes annotated directly (26):
- VPS68 (Vps68p): involved in, IMP PMID:18216282; NAS PMID:18216282
- VPS20 (ESCRT-III subunit protein VPS20): involved in, IBA
- PKH1 (serine/threonine protein kinase PKH1): involved in, IGI with PKH2 PMID:22918958; IEA
- IST1 (Ist1p): involved in, IMP PMID:18032582; IGI with VPS60 PMID:18032584; IGI with VTA1 PMID:18032584
- PKH2 (serine/threonine protein kinase PKH2): involved in, IGI with PKH1 PMID:22918958; IMP PMID:22918958; IEA
- VPS60 (Vps60p): involved in, IGI with SNF7 PMID:18032584; IGI with VTA1 PMID:18032584; IGI with IST1 PMID:18032584; IBA
- VPS9 (guanine nucleotide exchange factor VPS9): involved in, IGI with MUK1 PMID:23612966; IMP PMID:23612966
- MON1 (guanine nucleotide exchange factor MON1): involved in, IMP PMID:12364329
- VPS4 (AAA family ATPase VPS4): involved in, IMP PMID:16505166
- SNF7 (ESCRT-III subunit protein SNF7): involved in, IBA
- RSP5 (NEDD4 family E3 ubiquitin-protein ligase): involved in, IMP PMID:17182849; IPI with SNA3 PMID:17182849
- VPS21 (Rab family GTPase VPS21): involved in, IGI with YPT52 PMID:22748138
- VPS55 (Vps55p): involved in, IMP PMID:18216282; NAS PMID:18216282
- ENT5 (Ent5p): involved in, IMP PMID:15107463
- VTA1 (Vta1p): involved in, IGI with VPS4 PMID:16505166; IEA; IBA
- SEC28 (coatomer subunit epsilon): involved in, IMP PMID:17101773; IPI with VPS27 PMID:17101773
- YPT52 (Rab family GTPase YPT52): involved in, IGI with VPS21 PMID:22748138
- SEC27 (coatomer subunit beta'): involved in, IMP PMID:17101773; IPI with VPS27 PMID:17101773
- ELO2 (fatty acid elongase ELO2): involved in, IGI with VPS21 PMID:23325927
- VPS8 (CORVET complex membrane-binding subunit VPS8): involved in, IMP PMID:19828734
- ELO3 (fatty acid elongase ELO3): involved in, IGI with VPS21 PMID:23325927
- BRO1 (Bro1p): involved in, IMP PMID:34908216
- DID2 (Did2p): involved in, IMP PMID:17130288
- ENT3 (Ent3p): involved in, IMP PMID:15107463
- CCZ1 (Ccz1p): involved in, IMP PMID:12364329
- MUK1 (guanine nucleotide exchange factor MUK1): involved in, IGI with VPS9 PMID:23612966

Complexes and other annotated entities (2):
- MON1-CCZ1 guanyl-nucleotide exchange factor complex: involved in, IMP PMID:12364329
- VPS55-VPS68 sorting complex: involved in, NAS PMID:18216282

Further genes annotated to more specific terms (25):
COS9, TRE1, COS7, DDI1, TRE2, COS8, CDC48, COS10, VPS25, COS3, SSH4, GGA1, COS4, COS2, VPS28, EAR1, SNF8, COS12, HSE1, COS6, VPS36, GGA2, COS5, COS1, VPS27
